Relations of Homo sapiens RBBP4 in curated interaction databases, through Pathway Commons (part 1 of 2)

RBBP4 interacts with ACACA (BioGRID) [PMID 37689310]; ACACB (BioGRID) [PMID 37689310]; ACE2 (BioGRID) [PMID 36057605]; ACTB (BioGRID) [PMID 35831314]; ACTL6A (BioGRID) [PMID 35831314]; ACTR1A (BioGRID) [PMID 35831314]; ACTR2 (BioGRID) [PMID 34079125]; ADRM1 (BioGRID) [PMID 35831314]; AEBP2 (BIND/IntAct/DIP/BioGRID/HPRD) [PMID 15225548, 20075857, 21078963, 24981860, 27705803, 29348366 and 2 more]; AKAP8 (DIP) [PMID 23995757]; ALB (IntAct) [PMID 32814053]; ALDH4A1 (IntAct) [PMID 32814053]; ANG (IntAct) [PMID 28777577]; ANKRD27 (IntAct/BioGRID) [PMID 27705803]; ANXA7 (IntAct/BioGRID) [PMID 21900206]; APP (IntAct) [PMID 30664241]; APPL1 (IntAct/BioGRID) [PMID 15016378, 19686092]; AQR (BioGRID) [PMID 35831314]; ARG1 (BioGRID) [PMID 37689310]; ARID1A (BioGRID) [PMID 35831314]; ARID4A (BioGRID) [PMID 11283269, 33961781, 35831314]; ARID4B (IntAct/BioGRID) [PMID 24981860, 33961781, 35271311, 35831314]; ARID5B (BioGRID) [PMID 37689310]; ARIH2 (BioGRID) [PMID 31253590]; ARMC12 (BioGRID) [PMID 30026490].
RBBP4 interacts with ARMC5 (BioGRID) [PMID 35687106]; ASAH1 (BioGRID) [PMID 35831314]; ASCC3 (BioGRID) [PMID 35271311]; ASF1A (IntAct/BioGRID) [PMID 15664198, 22407294, 26496610, 27705803, 28514442, 33961781 and 1 more]; ASF1B (IntAct/BioGRID) [PMID 17353931, 27705803, 28514442, 33961781, 35831314]; ASH1L (BioGRID) [PMID 33961781]; ASH2L (DIP/BioGRID/HPRD) [PMID 12670868, 22231400, 23995757, 35831314]; ASXL1 (BioGRID) [PMID 32683582, 36180891]; ASXL2 (BioGRID) [PMID 36180891]; ASXL3 (BioGRID) [PMID 36180891]; ATF1 (BioGRID) [PMID 25192599]; ATG16L1 (BioGRID) [PMID 30196744]; ATG5 (IntAct) [PMID 17353931]; ATP6V1A (BioGRID) [PMID 22863883]; ATXN1 (IntAct) [PMID 32814053]; ATXN3 (BioGRID) [PMID 30455355]; BAD (IntAct/BioGRID) [PMID 31980649]; BAG1 (BioGRID) [PMID 34428256]; BAG3 (IntAct) [PMID 32814053]; BAHCC1 (BioGRID) [PMID 33961781]; BANF1 (BioGRID) [PMID 19759913]; BAP1 (BioGRID) [PMID 34591877, 35446349]; BAZ1A (BioGRID) [PMID 22939629, 35831314]; BBX (BioGRID) [PMID 37689310]; BCL11A (IntAct/BioGRID) [PMID 24981860, 27705803, 29263092, 33961781].
RBBP4 interacts with BCL11B (BioGRID) [PMID 16091750, 33961781]; BCL2L14 (IntAct/BioGRID) [PMID 30833792]; BCOR (IntAct/BioGRID) [PMID 27505670]; BCR (BioGRID) [PMID 36736316]; BEND3 (BioGRID) [PMID 37689310]; BEND7 (IntAct/BioGRID) [PMID 27705803, 33961781]; BIRC3 (BioGRID) [PMID 30948266]; BPTF (IntAct/DIP/BioGRID) [PMID 14609955, 23995757, 24981860, 27705803, 33961781, 35271311 and 2 more]; BRCA1 (BIND/BioGRID/HPRD) [PMID 10220405, 26831064]; BRD4 (BioGRID) [PMID 30554943, 32416067, 33567268, 35987950]; BRD7 (BioGRID) [PMID 30940648]; BRMS1 (BioGRID/HPRD) [PMID 14581478, 15451426, 33961781]; BRMS1L (IntAct/BioGRID/HPRD) [PMID 15451426, 24981860, 33961781, 35271311]; BTF3 (BioGRID) [PMID 33644029]; BZW1 (BioGRID) [PMID 35831314]; C17orf49 (IntAct/DIP/BioGRID) [PMID 20850016, 23508102, 23995757, 24981860, 27705803, 33961781]; C9orf78 (BioGRID) [PMID 35241646]; CABIN1 (BioGRID) [PMID 33961781]; CAPRIN1 (BioGRID) [PMID 35831314]; CAPZB (BioGRID) [PMID 35271311]; CASP6 (IntAct) [PMID 32814053]; CBX1 (IntAct/BioGRID) [PMID 24981860, 27705803, 35271311]; CBX3 (IntAct/BioGRID) [PMID 27705803, 35271311]; CBX5 (IntAct/BioGRID) [PMID 15306854, 15882967, 20562864, 21888893, 24981860, 27705803]; CCDC71 (BioGRID) [PMID 34780483].
RBBP4 interacts with CCDC8 (BioGRID) [PMID 33961781]; CCND1 (BioGRID) [PMID 33854235]; CCNF (BioGRID) [PMID 36114006]; CD81 (BioGRID) [PMID 23463506]; CD8A (HPRD) [PMID 9790534]; CDC5L (IntAct/BioGRID) [PMID 20467437, 35831314]; CDCA5 (BioGRID) [PMID 31010829]; CDK11A (BioGRID) [PMID 36736316]; CDK11B (BioGRID) [PMID 36736316]; CDK20 (IntAct/BioGRID) [PMID 23602568]; CDK2AP1 (IntAct/BioGRID) [PMID 20523938, 24981860, 25123934, 26496610, 27705803, 33961781]; CDK2AP2 (BioGRID) [PMID 33283408]; CDK5RAP2 (BioGRID) [PMID 37689310]; CDK9 (HPRD) [PMID 17255935]; CDKN1A (IntAct/BioGRID) [PMID 21900206]; CDYL (IntAct/BioGRID) [PMID 21258344]; CENPA (IntAct/DIP/BioGRID) [PMID 19410545, 20080577, 34079125]; CEP250 (BioGRID) [PMID 23443559]; CEP76 (BioGRID) [PMID 23443559]; CFTR (IntAct/BioGRID) [PMID 26618866, 36012204]; CHAF1A (IntAct/DIP/BioGRID/HPRD) [PMID 8858152, 17065558, 19498464, 20080577, 24981860, 27705803 and 4 more]; CHAF1B (IntAct/DIP/BioGRID/HPRD) [PMID 8858152, 9614144, 20080577, 24981860, 27705803, 33961781 and 1 more]; CHAMP1 (BioGRID) [PMID 24981860]; CHD3 (IntAct/DIP/BioGRID/HPRD) [PMID 9885572, 12705869, 22939629, 24981860, 25150861, 27705803 and 5 more]; CHD4 (IntAct/DIP/BioGRID/HPRD) [PMID 9790534, 9885572, 12493763, 21670149, 22939629, 24981860 and 9 more].
RBBP4 interacts with CHD5 (BioGRID) [PMID 25247294, 33961781]; CHD7 (BioGRID) [PMID 33961781]; CHMP4B (BioGRID) [PMID 31586073]; CHRNA7 (IntAct) [PMID 32814053]; CIC (BioGRID) [PMID 29844126]; CIT (BioGRID) [PMID 31586073]; CLASRP (BioGRID) [PMID 35271311]; CLSTN1 (IntAct) [PMID 32814053]; COPS2 (BioGRID) [PMID 35831314]; COX15 (IntAct/BioGRID) [PMID 29128334]; CPSF2 (BioGRID) [PMID 35831314]; CREB1 (BioGRID) [PMID 10866654]; CREBBP (BioGRID/HPRD) [PMID 10866654]; CSNK2A1 (BioGRID) [PMID 22939629, 35271311, 36736316]; CSNK2A2 (BioGRID) [PMID 35271311, 36736316]; CSNK2A3 (BioGRID) [PMID 36736316]; CSNK2B (BioGRID) [PMID 35271311]; CTBP1 (IntAct/BioGRID) [PMID 31041561, 35271311]; CTBP2 (BioGRID) [PMID 35271311]; CTCF (BioGRID) [PMID 35831314]; CUL3 (BioGRID) [PMID 35563538]; CUL4A (BioGRID) [PMID 17079684, 32235678]; CUL4B (IntAct/BioGRID) [PMID 23238014, 34026424]; CUL7 (BioGRID) [PMID 24711643, 33961781]; CUX1 (BioGRID) [PMID 37689310].
RBBP4 interacts with CXXC1 (DIP) [PMID 23995757]; CYLD (BioGRID) [PMID 27591049]; DAG1 (IntAct) [PMID 30914516]; DCD (BioGRID) [PMID 37689310]; DCPS (BioGRID) [PMID 29478914]; DCTN2 (BioGRID) [PMID 34079125, 35831314]; DCTN4 (BioGRID) [PMID 35831314]; DDA1 (BioGRID) [PMID 37689310]; DDB1 (IntAct/BioGRID) [PMID 17079684, 23238014, 25795299, 34026424]; DDRGK1 (BioGRID) [PMID 32807901]; DDX17 (DIP) [PMID 20080577]; DDX39B (BioGRID) [PMID 22863883]; DDX3X (DIP) [PMID 20080577]; DDX5 (DIP) [PMID 20080577]; DHFR2 (BioGRID) [PMID 34079125]; DHX30 (HPRD) [PMID 17255935]; DLD (IntAct/BioGRID) [PMID 29128334]; DNAJA1 (BioGRID) [PMID 35831314]; DNAJA2 (BioGRID) [PMID 35831314]; DNAJB13 (BioGRID) [PMID 33957083]; DNAJB6 (BioGRID) [PMID 33957083]; DNAJC12 (BioGRID) [PMID 33957083]; DNAJC8 (BioGRID) [PMID 33957083]; DNM1L (IntAct/BioGRID) [PMID 29128334]; DNMT1 (BioGRID) [PMID 21670149].
RBBP4 interacts with DNMT3B (BioGRID) [PMID 23708667]; DOT1L (BioGRID) [PMID 35850772]; DPF2 (BioGRID) [PMID 35831314]; DPY30 (IntAct/DIP/BioGRID) [PMID 22231400, 23995757, 27705803]; DSG1 (BioGRID) [PMID 37689310]; DSN1 (IntAct/BioGRID) [PMID 24981860]; DSP (DIP/BioGRID) [PMID 20080577, 37689310]; DTX2 (BioGRID) [PMID 35198878]; DYNC1I2 (BioGRID) [PMID 35831314]; DYRK4 (BioGRID) [PMID 23602568]; E2F1 (BioGRID) [PMID 10734134]; E2F4 (BioGRID) [PMID 33961781]; EAF2 (BioGRID) [PMID 24727455]; ECT2 (BioGRID) [PMID 31586073]; EED (IntAct/DIP/BioGRID/HPRD) [PMID 12435631, 15225548, 15385962, 20075857, 21078963, 24981860 and 6 more]; EFTUD2 (BioGRID) [PMID 35831314]; EIF1B (IntAct) [PMID 17353931]; EIF3A (HPRD) [PMID 9790534]; EIF4A1 (DIP) [PMID 20080577]; ELAVL1 (BioGRID) [PMID 19322201]; EML4 (BioGRID) [PMID 35831314]; EMSY (BioGRID) [PMID 33961781]; EP300 (BioGRID) [PMID 30110629, 33742100, 35231103]; EPOP (IntAct/BioGRID) [PMID 27705803]; ERCC6 (BioGRID) [PMID 26030138, 31722399, 33961781].
RBBP4 interacts with ESR1 (IntAct/BioGRID) [PMID 18577416, 21182205, 33731348]; EXOSC8 (BioGRID) [PMID 34133714]; EZH1 (IntAct/DIP/BioGRID) [PMID 20075857, 24981860, 27705803, 33961781]; EZH2 (IntAct/DIP/BioGRID/HPRD) [PMID 15225548, 15385962, 20075857, 20123894, 21078963, 21123648 and 12 more]; FAM43A (BioGRID) [PMID 33961781]; FANCD2 (BioGRID) [PMID 31180492]; FAS (BioGRID) [PMID 34917906]; FBLN5 (HPRD) [PMID 12493763]; FBXO6 (BioGRID) [PMID 22268729]; FBXO7 (BioGRID) [PMID 27503909]; FBXW8 (BioGRID) [PMID 33961781]; FLII (BioGRID) [PMID 35831314]; FLNA (IntAct/DIP/BioGRID) [PMID 20080577, 32814053, 37689310]; FN1 (IntAct/BioGRID) [PMID 19738201]; FN3KRP (BioGRID) [PMID 37689310]; FNBP1 (BioGRID) [PMID 35831314]; FOXA1 (BioGRID) [PMID 27926873]; FOXK2 (BioGRID) [PMID 27773593]; FTSJ1 (IntAct) [PMID 17353931]; FUS (BioGRID) [PMID 25192599]; FZR1 (BioGRID) [PMID 33306668]; G3BP1 (BioGRID) [PMID 26777405]; GABARAP (IntAct) [PMID 20562859]; GABARAPL1 (IntAct) [PMID 20562859]; GABARAPL2 (IntAct) [PMID 20562859].
RBBP4 interacts with GATA3 (IntAct) [PMID 26028330]; GATAD1 (IntAct/BioGRID) [PMID 24981860, 26841866, 33961781]; GATAD2A (IntAct/DIP/BioGRID) [PMID 16738318, 22939629, 24981860, 25150861, 27705803, 28514442 and 4 more]; GATAD2B (IntAct/DIP/BioGRID) [PMID 11756549, 16738318, 24981860, 25150861, 27705803, 28514442 and 4 more]; GGCT (BioGRID) [PMID 35271311]; GNL3 (BioGRID) [PMID 26344197]; GNS (BioGRID) [PMID 35831314]; GOLGA3 (BioGRID) [PMID 35831314]; GPS1 (BioGRID) [PMID 35831314]; GSE1 (BioGRID) [PMID 35831314]; GTF2I (BioGRID/HPRD) [PMID 12493763, 35831314]; H1-1 (BioGRID) [PMID 16431907]; H2AC18 (BioGRID) [PMID 35271311]; H2AC19 (BioGRID) [PMID 35271311]; H2AC20 (BIND/BioGRID/HPRD) [PMID 9427644, 12628926]; H2AZ1 (BioGRID) [PMID 35271311]; H2BC10 (BioGRID) [PMID 34079125]; H2BC21 (BioGRID) [PMID 35271311]; H2BC3 (BioGRID) [PMID 27248496]; H2BC4 (BioGRID) [PMID 34079125]; H2BC6 (BioGRID) [PMID 34079125]; H2BC7 (BioGRID) [PMID 34079125]; H2BC8 (BioGRID) [PMID 34079125]; H3-3A (IntAct/BioGRID) [PMID 14718166, 18485871, 19410545, 27705803, 33961781, 35831314 and 1 more]; H3-3B (IntAct/BioGRID) [PMID 14718166, 18485871, 19410545, 27705803, 33961781, 35831314 and 1 more].
RBBP4 interacts with H3-4 (BioGRID) [PMID 20850016, 20953179, 23281010]; H3C1 (IntAct/DIP/BioGRID) [PMID 11850410, 14718166, 16622419, 16728976, 19410544, 19410545 and 9 more]; H3C10 (IntAct/DIP/BioGRID) [PMID 11850410, 14718166, 16622419, 16728976, 19410544, 19410545 and 9 more]; H3C11 (IntAct/DIP/BioGRID) [PMID 11850410, 14718166, 16622419, 16728976, 19410544, 19410545 and 9 more]; H3C12 (IntAct/DIP/BioGRID) [PMID 11850410, 14718166, 16622419, 16728976, 19410544, 19410545 and 9 more]; H3C13 (BIND/IntAct/HPRD) [PMID 12628926, 18485871]; H3C14 (BIND/IntAct/HPRD) [PMID 12628926, 18485871]; H3C15 (BIND/IntAct/HPRD) [PMID 12628926, 18485871]; H3C2 (IntAct/DIP/BioGRID) [PMID 11850410, 14718166, 16622419, 16728976, 19410544, 19410545 and 9 more]; H3C3 (IntAct/DIP/BioGRID) [PMID 11850410, 14718166, 16622419, 16728976, 19410544, 19410545 and 9 more]; H3C4 (IntAct/DIP/BioGRID) [PMID 11850410, 14718166, 16622419, 16728976, 19410544, 19410545 and 9 more]; H3C6 (IntAct/DIP/BioGRID) [PMID 11850410, 14718166, 16622419, 16728976, 19410544, 19410545 and 9 more]; H3C7 (IntAct/DIP/BioGRID) [PMID 11850410, 14718166, 16622419, 16728976, 19410544, 19410545 and 9 more]; H3C8 (IntAct/DIP/BioGRID) [PMID 11850410, 14718166, 16622419, 16728976, 19410544, 19410545 and 9 more]; H4C1 (BIND/IntAct/BioGRID) [PMID 8858152, 9427644, 12628926, 19862764, 23178455, 24920672 and 7 more]; H4C11 (BIND/IntAct/BioGRID) [PMID 8858152, 9427644, 12628926, 19862764, 23178455, 24920672 and 7 more]; H4C12 (BIND/IntAct/BioGRID) [PMID 8858152, 9427644, 12628926, 19862764, 23178455, 24920672 and 7 more]; H4C13 (BIND/IntAct/BioGRID) [PMID 8858152, 9427644, 12628926, 19862764, 23178455, 24920672 and 7 more]; H4C14 (BIND/IntAct/BioGRID) [PMID 8858152, 9427644, 12628926, 19862764, 23178455, 24920672 and 7 more]; H4C15 (BIND/IntAct/BioGRID) [PMID 8858152, 9427644, 12628926, 19862764, 23178455, 24920672 and 7 more]; H4C16 (BIND/IntAct/BioGRID) [PMID 8858152, 9427644, 12628926, 19862764, 23178455, 24920672 and 7 more]; H4C2 (BIND/IntAct/BioGRID) [PMID 8858152, 9427644, 12628926, 19862764, 23178455, 24920672 and 7 more]; H4C3 (BIND/IntAct/BioGRID) [PMID 8858152, 9427644, 12628926, 19862764, 23178455, 24920672 and 7 more]; H4C4 (BIND/IntAct/BioGRID) [PMID 8858152, 9427644, 12628926, 19862764, 23178455, 24920672 and 7 more]; H4C5 (BIND/IntAct/BioGRID) [PMID 8858152, 9427644, 12628926, 19862764, 23178455, 24920672 and 7 more].
RBBP4 interacts with H4C6 (BIND/IntAct/BioGRID) [PMID 8858152, 9427644, 12628926, 19862764, 23178455, 24920672 and 7 more]; H4C8 (BIND/IntAct/BioGRID) [PMID 8858152, 9427644, 12628926, 19862764, 23178455, 24920672 and 7 more]; H4C9 (BIND/IntAct/BioGRID) [PMID 8858152, 9427644, 12628926, 19862764, 23178455, 24920672 and 7 more]; HAT1 (IntAct/DIP/BioGRID) [PMID 20080577, 24981860, 25416956, 26344197, 33961781, 35831314 and 1 more]; HCFC1 (IntAct/DIP/BioGRID/HPRD) [PMID 12670868, 23995757, 35831314]; HDAC1 (BIND/IntAct/DIP/BioGRID/HPRD) [PMID 9150133, 9150135, 9520398, 9790534, 9885572, 10220385 and 40 more]; HDAC2 (IntAct/DIP/BioGRID/HPRD) [PMID 9150135, 9790534, 9804427, 9885572, 11784859, 12091390 and 23 more]; HDAC3 (BioGRID/HPRD) [PMID 11470869, 11777905, 17255935]; HDAC4 (BIND/IntAct/BioGRID/HPRD) [PMID 10220385, 31040226]; HDAC5 (BioGRID) [PMID 21081666]; HDAC6 (BioGRID) [PMID 35676659]; HDGF (IntAct/BioGRID) [PMID 21907836]; HEXIM1 (BioGRID/HPRD) [PMID 12670868, 29845934]; HIC1 (BioGRID) [PMID 20547755]; HIP1 (IntAct) [PMID 32814053]; HIPK4 (IntAct/BioGRID) [PMID 23602568]; HIRA (BioGRID) [PMID 33961781]; HJURP (IntAct/DIP/BioGRID) [PMID 20080577, 24981860, 27705803, 33961781]; HLA-B (IntAct) [PMID 17353931]; HMG20A (BioGRID) [PMID 35271311]; HMG20B (BioGRID/HPRD) [PMID 12493763, 35831314]; HMGA1 (BioGRID) [PMID 35271311]; HMGN5 (BioGRID) [PMID 35271311]; HMGXB4 (IntAct/DIP/BioGRID) [PMID 22939629, 23995757, 24981860, 33961781, 35831314]; HMOX2 (IntAct/BioGRID) [PMID 21900206].
RBBP4 interacts with HNF4A (BIND) [PMID 14988562]; HNRNPC (BioGRID) [PMID 35831314]; HNRNPL (BioGRID) [PMID 28611215]; HNRNPU (DIP) [PMID 20080577]; HNRNPUL2 (BioGRID) [PMID 35831314]; HSP90AA1 (BioGRID/HPRD) [PMID 12670868, 35831314]; HSPA1A (HPRD) [PMID 12670868]; HSPA1B (HPRD) [PMID 12670868]; HSPA4 (BioGRID) [PMID 35831314]; HSPA5 (BioGRID) [PMID 35831314]; HSPA8 (BioGRID/HPRD) [PMID 12670868, 35831314]; HTR4 (HPRD) [PMID 12493763]; HUWE1 (BioGRID) [PMID 25147182]; IFI16 (BioGRID) [PMID 31665637]; IGSF8 (BioGRID) [PMID 23463506]; IKZF1 (BioGRID) [PMID 10204490, 30760870, 35583604]; IKZF3 (BioGRID) [PMID 30760870, 35583604]; ING1 (BioGRID/HPRD) [PMID 11118440, 11784859, 15451426, 33961781, 35831314]; ING2 (BioGRID) [PMID 16387653, 33961781]; INTS3 (BioGRID) [PMID 35831314]; IPO4 (BioGRID) [PMID 35831314]; IRAK2 (IntAct) [PMID 21903422]; ISG15 (BioGRID) [PMID 16009940]; ITFG1 (BioGRID) [PMID 25437307]; ITSN1 (BioGRID) [PMID 32203420].
RBBP4 interacts with JARID2 (IntAct/DIP/BioGRID) [PMID 20075857, 27705803, 29348366, 33961781]; JUN (IntAct) [PMID 25609649]; KAT6A (BioGRID) [PMID 36180891]; KATNAL2 (BioGRID) [PMID 35831314]; KDM1A (IntAct/BioGRID/HPRD) [PMID 12493763, 19703393, 21670149, 21937684, 35831314]; KDM5A (IntAct/BioGRID) [PMID 24981860, 33961781]; KDM5B (BioGRID) [PMID 21937684]; KIF14 (BioGRID) [PMID 31586073]; KIF20A (BioGRID) [PMID 31586073]; KMT2A (BioGRID) [PMID 12453419]; KMT2B (DIP) [PMID 23995757]; KMT2E (BioGRID) [PMID 26678539]; KMT5A (BioGRID) [PMID 12351676]; KPNA1 (BioGRID) [PMID 26491019, 35271311]; KPNA2 (BioGRID) [PMID 35271311, 35831314]; KPNA3 (BioGRID) [PMID 26491019, 35271311]; KPNA4 (BioGRID) [PMID 35271311]; KPNA5 (IntAct/BioGRID) [PMID 25158218, 26491019]; KPNA6 (IntAct/BioGRID) [PMID 27705803]; KPRP (BioGRID) [PMID 37689310]; L1TD1 (IntAct) [PMID 25702638]; LAMP2 (IntAct/BioGRID) [PMID 22939629, 32814053]; LAMTOR1 (BioGRID) [PMID 34079125]; LARP7 (BioGRID) [PMID 29845934]; LCOR (IntAct/BioGRID) [PMID 24981860, 27705803].
RBBP4 interacts with LIN28A (IntAct) [PMID 34816099]; LIN37 (IntAct/BioGRID) [PMID 17531812, 17671431, 24981860, 25917549, 26186194, 27705803 and 2 more]; LIN52 (IntAct/BioGRID) [PMID 17671431, 24981860, 25917549, 27705803, 33961781]; LIN54 (IntAct/BioGRID) [PMID 17531812, 17671431, 27705803, 33961781, 35271311]; LIN9 (IntAct/BioGRID) [PMID 17531812, 17671431, 24981860, 25917549, 27705803, 28514442 and 3 more]; LMNA (BioGRID) [PMID 19734887, 25948554]; LMO7 (DIP) [PMID 20080577]; LRPPRC (BioGRID) [PMID 35831314]; LRRFIP1 (BioGRID) [PMID 35831314]; LRRK2 (IntAct) [PMID 23075850]; LUC7L2 (BioGRID) [PMID 35831314, 37689310]; MAP2K3 (IntAct/BioGRID) [PMID 31980649]; MAPT (IntAct) [PMID 35063084]; MBD2 (IntAct/BioGRID/HPRD) [PMID 9790534, 10471499, 11297506, 24981860, 25753662, 27705803 and 2 more]; MBD3 (IntAct/BioGRID/HPRD) [PMID 9790534, 10444591, 12705869, 21670149, 22939629, 24981860 and 6 more]; MBD3L1 (IntAct/BioGRID/HPRD) [PMID 15456747, 26186194, 28514442, 33961781]; MBD3L2 (BioGRID) [PMID 15701600, 33961781]; MCM2 (BioGRID) [PMID 33961781]; MCM3 (BioGRID) [PMID 27621311]; MCM7 (BioGRID) [PMID 22939629]; MECOM (IntAct/BioGRID) [PMID 23858473, 30462309]; MEN1 (BioGRID) [PMID 35850772]; MEPCE (BioGRID) [PMID 29845934]; MIB1 (BioGRID) [PMID 24239288]; MIS12 (BioGRID) [PMID 24981860].
RBBP4 interacts with MIS18A (IntAct) [PMID 17199038]; MRE11 (BioGRID) [PMID 30179224]; MTA1 (IntAct/DIP/BioGRID/HPRD) [PMID 12493763, 12920132, 15456747, 18067919, 21670149, 24920672 and 15 more]; MTA2 (IntAct/DIP/BioGRID/HPRD) [PMID 9790534, 10444591, 11297506, 11602581, 12493763, 12705869 and 20 more]; MTA3 (IntAct/DIP/BioGRID/HPRD) [PMID 12705869, 21258344, 24981860, 25150861, 26344197, 27705803 and 3 more]; MTF2 (IntAct/BioGRID) [PMID 24981860, 27705803, 33961781]; MTPN (BioGRID) [PMID 22863883]; MYBBP1A (HPRD) [PMID 17255935]; MYBL1 (BioGRID) [PMID 33961781]; MYBL2 (IntAct/BioGRID) [PMID 17671431, 24981860, 25917549, 27705803, 33961781, 35271311 and 1 more]; MYC (BioGRID) [PMID 29467282, 30415952]; MYH10 (BioGRID) [PMID 35831314]; MYO10 (BioGRID) [PMID 36861887]; MYO1E (BioGRID) [PMID 35831314]; NACC2 (BioGRID) [PMID 22926524]; NAP1L1 (BioGRID) [PMID 22939629]; NASP (IntAct/DIP/BioGRID) [PMID 20080577, 26496610, 28514442, 33961781, 35831314]; NCAPD2 (BioGRID) [PMID 35831314]; NCAPG (BioGRID) [PMID 35831314]; NCAPH (BioGRID) [PMID 35831314]; NCOR1 (BioGRID/HPRD) [PMID 17255935, 22939629]; NDN (BioGRID) [PMID 32529326]; NEK4 (IntAct/BioGRID) [PMID 25798074]; NF2 (BioGRID) [PMID 26549023]; NFATC2 (BioGRID) [PMID 27637333].